Diffuse large B-cell lymphoma refractory
Homo sapiens, DisGeNET, all sources

UMLS: C0855112
Class: Neoplastic Process

Score 0.1 to 0.3 (1):
- CD19 (CD19 molecule)

Score below 0.1, mostly text-mined (28):
ARR3, CASR, CXADR, MYC, PRKAR1A, SPG7, NR1I3, TRIM13, CXADRP1, BCL2, CD79B, CASP1, MS4A1, FLT1, NFKBIE, PDE4A, PDE4B, PIK3CA, PIK3CB, PIK3CD, PIK3CG, STAT6, VEGFA, CES2, KRT20,
UGT1A1, NFKBIZ, ZC3H12D
